nonepidermolytic palmoplantar keratoderma
Homo sapiens, Rat Genome Database disease ontology annotations

A palmoplantar keratosis characterized by a well-demarcated, symmetric keratoderma located in palms and located in soles.

Identifier: DOID:0050428
Synonyms: NEPPK; NONEPIDERMOLYTIC PALMOPLANTAR HYPERKERATOSIS; PPKNE; Thost-Unna Syndrome; Unna-Thost Syndrome
Parent terms: is a palmoplantar keratosis
Child terms with annotated genes: KRT1-related nonepidermolytic palmoplantar keratoderma (1); palmoplantar keratoderma and woolly hair (4); Nagashima-type palmoplantar keratosis (1); Naxos disease (3); Bothnian type palmoplantar keratoderma (1); focal nonepidermolytic palmoplantar keratoderma (2); focal or diffuse nonepidermolytic palmoplantar keratoderma (1)
Evidence codes: EXP inferred from experiment; IAGP association of genotype and phenotype; ISS sequence or structural similarity

Genes annotated directly (2):
- KRT1 (keratin 1): EXP from CTD; IAGP from ClinVar; IAGP from ClinVar PMID:19470048; 2 more
- KRT16 (keratin 16): ISS from MouseDO

Further genes annotated to more specific terms (9):
KRT6C, TRPV3, AQP5, SERPINB7, TUFT1, DSP, DSP-AS1, KANK2, JUP
